resistance to chemicals: increased (micafungin)
Nakaseomyces glabratus CBS 138, Candida Genome Database phenotype annotations

Parent terms: is a resistance to chemicals: increased

Genes whose perturbation gives this phenotype (14):
- ALG6 (dolichyl-P-Glc:Man(9)GlcNAc(2)-PP-dolichol alpha-1,3-glucosyltransferase): null, haploid, classical genetics PMID:40622137
- ALG8 (dolichyl-P-Glc:Glc1Man(9)GlcNAc(2)-PP-dolichol alpha-1,3-glucosyltransferase): null, haploid, classical genetics PMID:40622137
- FKS1 (1,3-beta-D-glucan synthase): null, haploid, classical genetics, increased tolerance relative to wild type PMID:41347791; gain of function, haploid, classical genetics PMID:20421445; gain of function, haploid, classical genetics PMID:20368396
- FKS2: gain of function, haploid, classical genetics PMID:20421445; gain of function, haploid, classical genetics PMID:21404607
- GTB1 (Gtb1p): null, haploid, classical genetics, increased tolerance relative to wild type PMID:41347791
- HOG1 (mitogen-activated protein kinase HOG1): null, haploid, classical genetics, increased tolerance relative to wild type PMID:41347791
- IPI1 (Ipi1p): gain of function, haploid, classical genetics PMID:39863615
- IPT1 (inositolphosphotransferase): overexpression, haploid, classical genetics, OE produced resistance to micafungin in the BG2 strain but not CBS138 or 2001 PMID:40622137; null, haploid, classical genetics, increased tolerance relative to wild type PMID:41347791
- LAC1 (sphingosine N-acyltransferase LAC1): overexpression, haploid, classical genetics, OE produced resistance to micafungin in the BG2 strain but not CBS138 or 2001 PMID:40622137
- LAF1 (Laf1p): overexpression, haploid, classical genetics, OE produced resistance to micafungin in the BG2 strain but not CBS138 or 2001 PMID:40622137
- PDR13: null, haploid, classical genetics PMID:39863615
- PPR1 (Ppr1p): null, haploid, classical genetics PMID:24657903
- RTA1 (Rta1p): overexpression, haploid, classical genetics, OE produced resistance to micafungin in all strains tested, including CBS18 and 2001 PMID:40622137
- SLC1 (1-acylglycerol-3-phosphate O-acyltransferase SLC1): null, haploid, classical genetics PMID:40622137
